# ONECUT2 (one cut homeobox 2)

Organism: Homo sapiens
Source: ChEA3 tissue library, endocrine glands
Content: genes co-expressed with the factor in samples of this tissue

Co-expressed genes (300):
YWHAG, ZNF367, SOCS4, PVR, SHOX2, TFRC, CSAG1, HASPIN, AC004980.10, MTPN, CDC25A, E2F1, RBL1, EZH2, BAZ1B, MCM7, ULBP3, ATAD2, CDK2, C4orf46, HACD2, GPNMB, CTD-2561J22.2, ZNF887P, MAGEC2,
DTL, PAGE2, SLC25A1P5, NCAPG2, YES1, CABLES2, NCR3LG1, HDGFL1, GNG12, CEND1, NUP58, IFRD1, AMD1, ZNF680P1, PPM1AP1, MAGEA12, MCM10, THAP12P3, RCOR1, NUP153, TAF9, RP11-330M2.4, SGPP1, CSAG4, CFHR3,
RAB8B, ISL2, RBM24, WNT16, MAGEA2B, VGF, OR2W6P, RHEB, HIF1A, DYRK3, RALGAPA1P1, HELLS, ZBTB11, CTD-2114J12.1, NUFIP2, YBX1, RHOQP1, LAMP2, CYCS, FERMT2, RP11-1070B7.2, LRRC66, SLC6A8, SLC16A1, ODC1,
STRIP2, VCX3B, ZNF625-ZNF20, ZNF844, C9orf153, RP4-814D15.1, GPR3, PNP, FAM111B, RRAGD, MTND4P32, AC073091.2, TOR1B, PTGER2, VCX3A, CDC6, MEX3D, MAGEA2, FANCB, USP1, SAR1A, RP11-753G20.2, RP11-959I15.1, OR2L1P, ZNF35,
VMA21, WDR76, ZNF473, KIF24, TRIM9, ERCC6L, ZNF878, EIF4A2P2, RP11-272L13.4, WDR49, SET, CDC42, INSYN2A, KRT18P54, TUBA1B, SRPK2, C2orf66, MTND5P26, HEPACAM2, TUBB2A, TET1P1, CD70, CH507-236L23.2, CH507-338C24.2, XRCC3,
ZNF695, MAGEA3, SUCLA2P2, FANCA, HMGB1P14, KLHL15, DNA2, RP11-30H9.1, PAICSP1, RRN3, NEU1, SCML1, KPNA4, AC009022.1, PSEN1, TLCD3A, ZNF433, GUCY2F, PTGS2, DONSON, HOXA11, OR2B2, MAD2L2, TRPC4, PAGE5,
MAGEA1, PSMD8, KIRREL1, COX6A1P2, RASAL2, OR2B6, TICRR, TMEM38A, CHAF1A, PCDH10, LCORL, GAPVD1, URB2, MAGEA5P, TMEM38B, IL23R, MKLN1, RPS2P1, CCNE2, PDE12, POLR3D, ARL5B, MYH13, CHD1, AL022344.2,
CTDSPL2, LRRC59, RP3-406C18.2, RPRD1B, LIN54, PTBP3, MIA, ATP6V1D, VDAC1P12, HAUS2, NAMPTP1, ADCY10, OVOL3, PAQR3, ORC1, LBP, CTC-429C10.7, OTOGL, RPL21P121, UBQLN1, HBS1L, TWSG1, PLK4, MASTL, RAB5IF,
PCSK1, GLA, CTD-2410N18.5, HRK, ZNF443, SDCBP, EIF5A2, RP11-156P1.2, RBM27, ARHGAP5, HAPLN1, PPP1R15A, GNAT3, AK4, SLC39A14, BAG4, RFLNB, LSMEM1, PEX13, ZNF398, ILRUN, CDKN2A, GCNT1P2, CDK6, ZNF146,
HES4, DDX20, SYT1, ZNF441, ZNF730, ATAD5, RLF, DUTP2, RIMBP3C, RP11-680G24.4, RAD18, TXNDC16, E2F3, CTD-2540L5.9, MEX3B, ETF1, MDFIC, CDKN2AIP, RP3-407E4.4, KHDRBS3, LRP12, SLC9A6, OR2W2P, H2BC12L, TTI1,
ALKBH1, M6PR, SLC31A1, CTBP2P8, MTAPP1, ALYREF, FBXO33, CLCN5, RBBP4, DNTTIP2, KYAT1, FRAT2, SURF4, SEPTIN7P6, PVRIG2P, RAD51AP1, SLC19A2, SENP1, ARL13B, CTD-2269E23.2, SEC61A2, SPAG5, TYW1B, GNL2, ZFYVE1,
KCTD9, RNGTT, EXO1, GAS2L3, ZNF317, AC002075.3, XRCC2, MOB1A, YTHDF2, TAF5, PTAR1, RP1-106C24.1, TNFAIP6, KCNG2, CDH24, EGFL6, NOL8P1, CACTIN, SLBP, KCTD7, CRYZP1, CENPQ, DIAPH3, CELF1, EXOSC10
